Gene list: peptidyl-lysine oxidation (GO:0018057)
Species: Danio rerio
Database: FishEnrichr library GO Biological Process 2018
Set type: genes annotated to a Gene Ontology biological process

Genes (9):
- loxa (lysyl oxidase a)
- loxl1 (lysyl oxidase like 1)
- loxl2a (lysyl oxidase like 2a)
- loxl2b (lysyl oxidase like 2b)
- loxl3a (lysyl oxidase like 3a)
- loxl3b (lysyl oxidase like 3b)
- loxl4 (lysyl oxidase like 4)
- loxl5a (lysyl oxidase-like 5a)
- loxl5b (lysyl oxidase-like 5b)
